# GAGGCAC

Organism: Gallus gallus
Source: miEAA, miRBase Seed family mature

microRNAs (1):
- gga-miR-6573-3p
